# Proteasome B-type subunit

Organism: Homo sapiens
Source: Harmonizome dataset InterPro Predicted Protein Domain Annotations
Set type: protein domain
Association: protein-protein domain associations by sequence similarity to domain signatures
Measurement: association by computational motif search

Genes (11):
- PSMB6 (proteasome 20S subunit beta 6)
- PSMB2 (proteasome 20S subunit beta 2)
- PSMB1 (proteasome 20S subunit beta 1)
- PSMB7 (proteasome 20S subunit beta 7)
- PSMB5 (proteasome 20S subunit beta 5)
- PSMB4 (proteasome 20S subunit beta 4)
- PSMB11 (proteasome subunit beta 11)
- PSMB3 (proteasome 20S subunit beta 3)
- PSMB10 (proteasome 20S subunit beta 10)
- PSMB9 (proteasome 20S subunit beta 9)
- PSMB8 (proteasome 20S subunit beta 8)

Link: https://www.ebi.ac.uk/interpro/entry/IPR023333
